# Neuralgia, Ilioinguinal

Organism: Homo sapiens
Source: DisGeNET, curated associations
Class: Sign or Symptom

Associated genes (16):
- AGER (advanced glycosylation end-product specific receptor): score 0.30; CTD; 1 papers
- CACNA2D1 (calcium voltage-gated channel auxiliary subunit alpha2delta 1): score 0.30; CTD; 4 papers
- CYP17A1 (cytochrome P450 family 17 subfamily A member 1): score 0.30; CTD; 1 papers
- GFRA1 (GDNF family receptor alpha 1): score 0.30; CTD; 1 papers
- GRM5 (glutamate metabotropic receptor 5): score 0.30; CTD; 1 papers
- HMGB1 (high mobility group box 1): score 0.30; CTD; 1 papers
- HTR2C (5-hydroxytryptamine receptor 2C): score 0.30; CTD; 1 papers
- NTRK1 (neurotrophic receptor tyrosine kinase 1): score 0.30; CTD; 1 papers
- OPRM1 (opioid receptor mu 1): score 0.30; CTD; 2 papers
- PRKG1 (protein kinase cGMP-dependent 1): score 0.30; CTD; 1 papers
- SCN9A (sodium voltage-gated channel alpha subunit 9): score 0.30; CTD; 1 papers
- SCN10A (sodium voltage-gated channel alpha subunit 10): score 0.30; CTD; 1 papers
- TAC1 (tachykinin precursor 1): score 0.30; CTD; 1 papers
- TNF (tumor necrosis factor): score 0.30; CTD; 1 papers
- CXCR4 (C-X-C motif chemokine receptor 4): score 0.30; CTD; 1 papers
- GAL (galanin and GMAP prepropeptide): score 0.30; CTD; 1 papers

UMLS: C0751371
